Organism: Mus musculus
Source: miEAA, miRTarBase mature

microRNAs (8):
mmu-miR-5116, mmu-miR-760-5p, mmu-miR-129-5p, mmu-miR-342-3p, mmu-miR-465b-5p, mmu-miR-465a-5p, mmu-miR-465c-5p, mmu-miR-340-5p

microRNA set: Dapk1
